# Cell line expression cluster 72: Neuronal - Signal transduction

Organism: Homo sapiens
Source: Human Protein Atlas

Genes (444):
GALNT9, PGM2L1, MROH2B, SPANXC, STEAP1B, OR4C16, GABRQ, MYRF, VIM, NBPF1, CHN1, SLC47A2, NXPH2, FOXG1, NPY4R, INSYN2A, KIRREL3, NTNG1, LRRC8E, TLE7, SYNJ2, OPN1MW, KCNMA1, CEP250, IL11,
EPHB2, CAMK2A, OR14A2, NALCN, CAPRIN2, PHLDA1, PLEKHG1, E2F7, XPR1, PKP4, SNPH, MARCHF4, STXBP6, SLC20A1, FHOD3, RFX4, GPR39, NTRK3, TPST1, NHERF2, LAYN, SPATA4, HRH1, CKAP2L, SPTAN1,
OR52J3, PLCE1, TUBA1C, KRTAP2-3, PXN, GEM, MGAT5B, POLR2A, CNN3, DCBLD1, SNX21, HYCC1, NPPB, BOK, SPANXN5, ATG7, FAM171A1, INSYN2B, ABL2, RASSF8, COL7A1, ASAP1, GABRB1, TSPAN5, GPM6B,
CEND1, APCDD1L, TACR1, SPANXD, PSD3, CAP2, NDP, TGFB2, ADARB1, PTN, LETM2, CC2D2A, ASB1, TENM2, UGCG, TUBB6, SYDE1, PPME1, OXTR, SPEG, SPANXN1, AFDN, ENSG00000272822, CEP170, CCDC70,
CGB5, GFPT2, LACTB, EVC, CDH4, MOK, NR2E1, TXNDC2, SIGLEC15, MDFIC2, SLFN12, RAB40AL, MAGEB17, SLC2A12, ADCY8, SFXN3, MMP1, COL13A1, PANX3, PPP1CB, ADGRG4, NPAS2, CNIH3, PIPOX, NRP1,
PLPP4, PDP1, PCDHGC5, ZNF365, AKAP12, LHB, ZNF641, IGF2BP2, TEX26, DNER, TLCD2, PRDM8, SHISAL1, IL13RA2, LATS2, PSG2, KANK2, EML1, IRS1, GCNT1, SLC14A1, IL36B, C11orf91, WNT3, CD44,
CCN4, PKIA, DLC1, KPRP, ITGA3, SAXO3, JUN, SACS, FBXO32, DMRT3, DCBLD2, SPACA6, MSANTD3, SH3BP4, SFXN5, GLIS2, MACIR, PRKCA, DNMBP, TNFAIP1, FEZ2, CHI3L1, RAB31, C13orf46, KRTAP4-16,
PALM, IFTAP, C2CD3, SPOCD1, C4BPA, CD163L1, PCLO, CPA6, KCNA7, RUNX2, DNAJB5, RGS3, GSX2, BIRC2, DGKI, TM4SF19, TLR4, CAVIN1, RGL2, PSG1, MYL2, ANTXR2, NRCAM, PRICKLE2, GPR135,
NFIX, DPF3, PRDM6, PTPN14, LIMA1, ARHGAP11A-SCG5, CLU, TEAD1, MLN, KCNG1, SCN1B, RTL3, GTF2A1L, OR2T8, ENSG00000255835, CAPN2, TMEM158, RDH10, NEMP2, CARNS1, ENSG00000285330, MPP4, CSF3, ITPRIP, ZNF475,
MSLN, HRCT1, NRIP3, SHBG, BDKRB1, CORO2B, CCBE1, KLF17, CSN1S1, PEA15, MMP14, PRKAG2, SSR3, BEND6, AJAP1, ITSN1, PIEZO2, CCDC85B, TENM3, AASS, TMEM202, GPM6A, SH3BGR, EIF2AK4, PLIN3,
SMIM23, SH2D4A, MAP3K20, GLIS1, FBXO2, KCNE1, RASL10A, SPTLC3, MLDHR, STAC, PALM2AKAP2, FOXD1, EPHA3, PSMD2, RARB, AHNAK, DISP1, ESM1, BCAR3, GFAP, GLRB, ZHX3, TMEM151A, POLR3G, MICA,
DEFA1B, TGFB1I1, ADAMTS16, NT5E, SLC16A2, PHYHIP, FUT8, HTR7, RAI14, KLRB1, SH2B3, NMT2, OR14K1, CIMIP7, OR6F1, DIRAS3, CRACR2A, KRTAP4-9, SPANXA2, MID1, LHCGR, ACO1, KCNIP3, CGB8, FLNC,
ETDC, MICAL2, MT1E, CATSPER1, C11orf68, ATXN1, AGPAT4, KRTAP4-8, CFAP58, PSG7, SOX3, MAP4K4, PSG11, RHOC, RGS20, SPRR2F, KRTAP2-4, EPPIN, HS3ST3A1, ERCC2, NAGS, DYSF, PLCZ1, SLC4A7, OR2W3,
SMURF2, SNAPC1, GDF5, KIAA1549L, PAWR, FEZ1, ROS1, FOXF2, LRRC74BNL, SERPINB7, CPA4, ADGRG6, DAW1, SCARA3, NKAIN3, NPY4R2, DRAP1, CCDC85C, MYL10, AMPH, BLID, ADGRB2, TOX2, PLXDC2, TRBV12-4,
CORO1C, OLFML1, ANXA2, CLEC19A, PLAUR, DRD3, IZUMO3, CRY1, HMGA1, FRMD4A, NACC2, KIFC3, DUSP1, ENSG00000285837, SEPTIN10, MATN2, RIN1, ZNF579, STC1, DLG1, KRTAP4-7, MT2A, RASAL2, NCEH1, ELK3,
OPN1MW3, CSMD2, PLCXD2, ENSG00000282218, SMR3B, SH2D5, SOX21, UBE2E3, SPANXA1, DDO, AQP4, FAM20C, SLC35E4, BACE1, FAM219A, PCDH20, RIC8A, HACD1, HYI, FJX1, ECI2, FPR1, ARHGEF28, LRRN2, SARM1,
MYPN, EPCIP, RAB11FIP5, AFAP1, KISS1, PSG9, FADS3, CDC42EP2, AXL, FOSL1, TOGARAM2, PLA2G5, UAP1, EPG5, THSD1, SCX, PTPN12, ADAMTS6, SPHK1, RFLNA, COL10A1, PHC2, ENSG00000239395, CCN1, FZD2,
GJC1, PLK2, FRMD5, SMTN, FNDC7, MAP3K14, SALL1, C7orf57, STEAP3, GLIPR2, SPANXB1, MCFD2, HCN2, WNT2B, BMAL2, DENND2B, NEDD4, ZNF474, ZC3H12C
